Organism: Homo sapiens
Source: ChEA3, ENCODE ChIP-seq library
Content: genes bound by the factor in one ENCODE ChIP-seq experiment

Putative targets (3329):
AAAS AADAT AAMP AANAT AARS2 ABCA15P ABCA17P ABCA2 ABCA3 ABCB10 ABCB7 ABCB8 ABCC10 ABCC5 ABCD2 ABCD4 ABCE1 ABHD1 ABHD12 ABHD14A ABHD14A-ACY1 ABHD14B ABHD5 ABHD6 ABI1
ABITRAM ABLIM3 ABR ABTB2 ABTB3 ACAD10 ACAD11 ACAT1 ACBD4 ACBD6 ACCS ACKR3 ACO1 ACOT11 ACOT13 ACOX1 ACOX3 ACP2 ACSL1 ACTA2 ACTL8 ACTR1A ACTR1B ACTR3B ACVR1C
ACY1 ADAM15 ADAM17 ADAM19 ADAM22 ADAM32 ADAMTS1 ADAMTS17 ADAMTS19 ADAMTS2 ADAMTS7 ADAMTSL5 ADAP1 ADAT2 ADCK5 ADCY5 ADCYAP1 ADCYAP1R1 ADD2 ADGRF3 ADGRG3 ADGRL2 ADORA2B ADPGK ADPRS
ADRA1B ADRA2A ADRA2C ADRM1 ADSL ADSS1 ADSS2 AFDN AFF1 AFMID AGAP2-AS1 AGBL3 AGFG1 AGFG2 AGMAT AGO1 AGPS AHCYL1 AHI1 AJUBA AK5 AKAP1 AKAP8L AKIRIN1 AKR1B1
ALAD ALCAM ALDH1L1 ALDH5A1 ALDH7A1 ALG10 ALG10B ALG13 ALG3 ALG5 ALKBH2 ALKBH5 ALOXE3 ALPL ALX4 AMFR AMIGO2 AMIGO3 AMN1 ANAPC2 ANAPC4 ANK3 ANKFY1 ANKH ANKHD1
ANKHD1-EIF4EBP3 ANKIB1 ANKRD10 ANKRD13D ANKRD18A ANKRD18DP ANKRD2 ANKRD20A11P ANKRD20A2P ANKRD20A3P ANKRD20A4P ANKRD20A5P ANKRD31 ANKRD39 ANKRD40 ANKRD44 ANKRD45 ANKRD46 ANKRD52 ANKRD6 ANKRD63 ANKS6 ANO3 ANO6 ANP32B
ANTKMT ANTXR1 ANXA2P2 ANXA5 ANXA7 AP1G2 AP2A2 AP3M2 AP4B1 AP4E1 AP5Z1 APBA1 APBA3 APBB2 API5 APOL2 APOO APP APPBP2 APPL2 AQP10 AQR ARB2A ARF1 ARF4
ARF5 ARF6 ARFGAP2 ARFGEF2 ARFIP1 ARHGAP11A ARHGAP20 ARHGAP22 ARHGAP26 ARHGAP27 ARHGAP29 ARHGAP42 ARHGEF16 ARHGEF3 ARHGEF37 ARID5B ARL1 ARL2 ARL2-SNX15 ARL4A ARL6IP1 ARL8B ARMC1 ARMC10 ARMC5
ARMC7 ARPC3 ARRB2 ARSA ARV1 ASAH1 ASAP2 ASAP3 ASB6 ASB8 ASCC3 ASF1A ASNS ASNSD1 ATAD2 ATAD2B ATF2 ATF7IP ATG16L1 ATG16L2 ATG7 ATL2 ATL3 ATM ATMIN
ATN1 ATP12A ATP5ME ATP6V0D1 ATP6V0E1 ATP6V0E2 ATP6V1D ATP6V1F ATP6V1G2 ATP7A ATP8B3 ATRNL1 ATXN3 ATXN7L1 ATXN7L3B AURKAIP1 AXIN1 AZIN1 B3GALNT2 B3GAT2 B3GAT3 B3GLCT B4GALNT1 B4GALT4 B4GALT6
BACE1 BACE2 BACH2 BAHD1 BAIAP2 BAIAP2L1 BAK1 BAMBI BARX2 BATF2 BBS10 BBS12 BBS5 BCAP29 BCAR3 BCAS4 BCAT2 BCL2L1 BCL2L11 BCL7C BCO2 BCOR BCR BCRP2 BDH2
BECN1 BEGAIN BEND3 BEND6 BEX3 BGN BICD1 BICD2 BICDL3P BICRA BIK BIRC2 BIRC3 BLM BLOC1S5 BLOC1S5-TXNDC5 BLTP3A BMF BMP1 BMPER BNC2 BNIP1 BNIP3L BOD1 BOD1L1
BOLA3 BOLA3-DT BOLL BORCS5 BPGM BPTF BRAF BRD7 BRF2 BRI3BP BRPF3 BRWD3 BTBD1 BTBD17 BTBD18 BTC BTF3 BYSL C1GALT1 C1QBP C1QL4 C1QTNF1 C1R C1RL C1S
C2CD5 CA11 CAB39 CAB39L CABP1 CACHD1 CACNA1C CACNB3 CACNG7 CACYBP CAD CADM1 CALB2 CALHM5 CALM1 CALM2 CAMK1D CAMK2D CAMK4 CAMLG CAMTA2 CAPN1 CAPN5 CAPN7 CARD9
CARM1 CARMIL1 CARMIL2 CARS2 CASD1 CASK CASKIN2 CASP2 CASP3 CASP6 CASP7 CASTOR3P CATSPER4 CATSPERD CATSPERG CAV1 CBL CBLC CBLL1 CBLN1 CBLN2 CBR1 CBR4 CBS CBX2
CC2D1A CC2D1B CCBE1 CCDC107 CCDC110 CCDC117 CCDC124 CCDC127 CCDC14 CCDC142 CCDC144A CCDC144BP CCDC144CP CCDC149 CCDC180 CCDC39 CCDC59 CCDC6 CCDC63 CCDC69 CCDC7 CCDC77 CCDC83 CCDC85A CCDC87
CCDC88A CCDC90B CCDC92 CCN1 CCND1 CCNI2 CCNT1 CCNYL1 CCPG1 CCR1 CCR10 CCS CCT2 CCT6A2P CCZ1 CCZ1B CD164 CD274 CD80 CD82 CD8A CDADC1 CDC20B CDC25B CDC37L1
CDC42BPB CDC42BPG CDC42SE1 CDC7 CDC73 CDCA7 CDCA8 CDH11 CDH24 CDIPT CDK13 CDK14 CDK17 CDK2AP1 CDK2AP2 CDK3 CDK5RAP1 CDK5RAP3 CDK9 CDKN1C CDKN2A CDKN2B CDKN2B-AS1 CDKN2D CDNF
CDR2L CDS2 CEBPA CEBPB CEBPD CELF1 CELF5 CEMIP CEMIP2 CENPB CENPBD1P CENPL CENPS CENPS-CORT CENPV CEP120 CEP126 CEP135 CEP162 CEP350 CEP57L1 CEP70 CEP85 CEP95 CERCAM
CERS5 CES3 CETN4P CFAP184 CFAP46 CFAP58 CGB1 CGB2 CGREF1 CGRRF1 CHAC1 CHAC2 CHCHD1 CHCHD10 CHCHD5 CHD1L CHD2 CHD9 CHDH CHEK2 CHGB CHMP5 CHMP6 CHN1 CHP1
CHRNA7 CHST11 CHST3 CHST7 CIAO3 CIB2 CIBAR1-DT CIDECP1 CILK1 CIRSR CISD3 CIZ1 CKAP2 CLCF1 CLCN3 CLDN1 CLDN6 CLGN CLIC4 CLIP1 CLIP3 CLNS1A CLOCK CLPB CLSTN2
CLTA CLTB CLU CLUHP3 CLUL1 CLYBL CMPK2 CMTM4 CNEP1R1 CNIH1 CNNM2 CNNM3 CNNM4 CNOT2 CNOT7 CNPY1 CNPY2 CNTN5 CNTNAP5 COA5 COA8 COBLL1 COCH COG2 COG6
COG8 COIL COL23A1 COL6A2 COL6A4P1 COL8A2 COMMD2 COMMD4 COMMD6 COMMD8 COMTD1 COPS4 COPS7B COPZ1 COQ10A COQ10B COQ2 CORO1C CORO2A COX15 COX7B COX8C COXFA4L2 CPAP CPE
CPEB3 CPNE2 CPNE4 CPS1-IT1 CPSF1 CRABP1 CRABP2 CRACR2A CRBN CREB1 CREB3 CREB3L2 CREB3L4 CREB5 CREBBP CREG2 CRELD1 CREM CRIPT CRISPLD2 CRKL CRLF3 CRNDE CRTAC1 CRTAP
CRYBB2P1 CRYZ CSDE1 CSK CSNK1A1 CSNK1G1 CSNK1G2 CSNK2A2 CSPP1 CSRNP2 CSRNP3 CSTF3 CT45A6 CT62 CTCF CTDP1 CTNNA2 CTNND2 CTPS1 CTR9 CTSA CTSO CUL5 CUTA CUX1
CX3CL1 CXADR CXCL2 CXCR4 CYB561 CYB561D1 CYB5B CYB5D2 CYP1B1 CYP20A1 CYP2R1 CYP4V2 CYP51A1 CYP7B1 CYRIB CYS1 D2HGDH DAB1 DAB2 DACT1 DAGLA DAGLB DAPK2 DAPK3 DARS2
DBIL5P DBNDD1 DBT DCAF10 DCC DCLRE1B DCTN1 DCTPP1 DCXR DDAH2 DDOST DDX11L2 DDX18 DDX20 DDX21 DDX46 DDX47 DDX5 DDX52 DDX55 DDX6 DDX60 DEAF1 DECR1 DECR2
DEF6 DEF8 DEFB123 DEK DENND10 DENND10P1 DENND1B DENND1C DENND4B DENND5A DENND6B DENR DEPDC1B DESI2 DET1 DFFB DGAT1 DGAT2 DGCR6 DGKA DGKD DHRS13 DHRS4 DHRS4L1 DHRS7
DHX34 DHX35 DHX40 DHX8 DIABLO DIAPH1 DIP2B DIPK1A DIRAS2 DIRC3 DISP3 DKK1 DLD DLG1 DLGAP1-AS1 DLL4 DMAC2 DMAC2L DMAP1 DNAH7 DNAJA1 DNAJC11 DNAJC22 DNAJC25 DNAJC25-GNG10
DNASE2 DNLZ DNM1 DNM1L DNM2 DNMBP DNMT3A DNTTIP1 DOC2B DOC2GP DOCK3 DOCK5 DOCK6 DOP1A DPEP3 DPH1 DPH6 DPH7 DPM1 DPP6 DPP8 DPP9 DPY19L1 DPYSL2 DPYSL3
DRC1 DRC2 DRG2 DSEL DSN1 DTD1 DTL DTWD2 DTX4 DUSP11 DUSP12 DUSP14 DUSP15 DUSP16 DUSP23 DUSP4 DUSP7 DVL1 DYNC1I1 DYNC1LI2 DYNC2H1 DYNLL1 DYNLT2 DYNLT3 E2F1
EARS2 ECD ECE2 ECHDC2 ECI1 EDAR EDEM2 EDN1 EEF1A2 EEF1AKMT2 EEF2K EEIG2 EFHD1 EFNA2 EGFEM1P EGR4 EHD1 EHD2 EHD3 EHD4 EI24 EID2 EID2B EIF1AD EIF1B
EIF1B-AS1 EIF2B4 EIF2B5 EIF2D EIF2S1 EIF3F EIF3G EIF4A3 EIF4E2 EIF4EBP3 EIF5B ELAC1 ELAPOR2 ELAVL4 ELL3 ELMO1 ELMOD1 ELMOD2 ELOVL2 ELOVL3 ELOVL6 ELOVL7 ELP1 ELP2 EMC4
EMC9 EME2 EMG1 EML1 EML3 EML5 EMP2 ENC1 ENDOG ENOSF1 ENOX1 EOMES EP400 EPB41L4A-AS1 EPB41L4B EPC2 EPDR1 EPHB1 EPHB3 EPHX2 EPN3 EPRS1 ERAL1 ERBB3 ERC2
ERCC3 ERCC4 ERCC5 ERGIC3 ERI1 ERI2 ERICH1 ERICH6 ERLIN2 ERMN ERMP1 ERO1A ERO1B ESCO1 ESPL1 ESS2 ESYT2 ETFDH ETNK1 ETS2 ETV1 EVC EXD1 EXD3 EXO1
EXOG EXOSC1 EXOSC6 EXT2 EXTL3 EZR F2R F5 FA2H FABP5 FADS1 FADS2 FAF2 FAM111A FAM124A FAM131C FAM133B FAM149B1 FAM156A FAM161B FAM162A FAM167A FAM171A1 FAM171A2 FAM171B
FAM174A FAM184A FAM199X FAM201A FAM225A FAM225B FAM234B FAM32A FAM3C FAM43A FAM47E-STBD1 FAM50B FAM66B FAM66C FAM66D FAM76A FAM78B FAM89B FAM8A1 FANCA FANCG FANCI FAR1 FARP1 FASN
FASTKD4 FASTKD5 FAT4 FBLN1 FBXL7 FBXL8 FBXO11 FBXO16 FBXO34 FBXO4 FBXO42 FBXO43 FBXO46 FBXO6 FBXO7 FBXO9 FBXW5 FCHO2 FCHSD2 FCSK FDX1 FDXACB1 FEM1A FERMT2 FGD6
FGF14-IT1 FGF18 FGF19 FGF9 FGFBP2 FGFR4 FHIP2A FHOD1 FHOD3 FIBP FIGNL1 FITM2 FKBP10 FLNB FLOT2 FLRT3 FLT3LG FMNL2 FMNL3 FMO4 FNDC1 FNDC5 FNTB FOSL2 FOXA3
FOXB1 FOXJ1 FOXM1 FOXN2 FRA10AC1 FRAS1 FRG1 FRG1BP FRMD3 FRMD4B FRMD6-AS1 FRS2 FRS3 FSD1L FTCDNL1 FTO FTSJ3 FUCA1 FUNDC1 FUS FXN FXR1 FXR2 FXYD7 FYN
FYTTD1 FZD4 FZD5 G3BP1 G6PC3 GAA GAB1 GABPB2 GABRA5 GADD45G GADL1 GALK1 GALK2 GALNT10 GALNT11 GALNT14 GALNT16 GALNT18 GALNT4 GALT GAMT GAPVD1 GAR1 GAS2L1 GASK1B
GATA4 GATA6 GATAD1 GATAD2B GATB GBA1 GBA1LP GBX1 GBX2 GCH1 GCHFR GCLC GCLM GDE1 GDF15 GDF6 GDF7 GDPD1 GDPD2 GDPD5 GEM GEMIN4 GFER GFM1 GGA2
GGACT GGCX GGNBP1 GGT7 GHR GINS4 GIT2 GJC3 GK5 GLB1L3 GLG1 GLIPR1L1 GLIPR1L2 GLIPR2 GLIS3 GLOD4 GLOD5 GLTP GLUD2 GMCL1 GMDS GMFB GMIP GMPS GNAI1
GNAI2 GNAS GNAS-AS1 GNPDA1 GNPDA2 GNPTAB GNPTG GOLIM4 GOLT1A GOSR1 GOT2 GPAT4 GPATCH2 GPBP1 GPCPD1 GPER1 GPKOW GPN3 GPR108 GPR156 GPR160 GPR161 GPR3 GPR37L1 GPRC5A
GPRC5B GPRIN1 GPSM2 GPX8 GRAMD1C GREB1L GRIA4 GRIK4 GRIN2C GRIN3B GRK2 GRK4 GRM1 GRN GRPR GRWD1 GSE1 GSG1L GSS GSTA4 GSTM4 GSTP1 GSTZ1 GTF2H2C GTF2H2C_2
GTPBP10 GTPBP4 GTSE1 GUCY1B1 GUCY2EP GUK1 GULP1 GUSBP1 GUSBP2 GUSBP4 GUSBP5 GXYLT2 GYG1 GYS1 H1-4 H2AC21 H2AX H2AZ2 H3C7 H4C13 H4C4 H4C5 H4C9 H6PD HACD1
HACL1 HACL2 HAPLN2 HAUS1 HAUS6 HAUS7 HAX1 HBEGF HBQ1 HCFC1R1 HCG11 HCG25 HCN1 HCN3 HDAC10 HDAC5 HDDC3 HDLBP HEATR5A HEBP2 HECTD1 HECTD2 HECW2 HERC3 HERC5
HERC6 HERPUD2 HEXA HEXIM2 HGF HIBCH HIC1 HIF1A HIF1AN HINT1 HINT2 HINT3 HIPK3 HIVEP2 HLA-L HLCS HM13 HMGB3P1 HMGN3 HMGN4 HMOX1 HMSD HNF1A-AS1 HNRNPA1L2 HNRNPDL
HNRNPLL HNRNPUL1 HOMER1 HOMER3 HOOK2 HOXA10 HOXA5 HOXB5 HOXC10 HOXD10 HPCA HPCAL1 HPD HPS1 HPS3 HPS6 HS1BP3 HS3ST2 HS3ST3B1 HSBP1L1 HSD17B14 HSD17B6 HSD3B7 HSDL2 HSPA14
HSPA2 HSPA4L HSPH1 HTR1E HTR6 HTR7 HTR7P1 HTT-AS HYCC1 HYCC2 HYDIN IARS1 IBA57 ICA1L ID2 IDE IDH1 IDH3G IDUA IER2 IER3IP1 IER5 IER5L IFFO1 IFI27L2
IFIH1 IFITM2 IFRD2 IFT22 IFT38 IFT46 IGBP1 IGF1 IGFBP5 IGFBPL1 IGHMBP2 IGSF9 IKZF3 IL12A IL17D IL1RAP IL1RAPL2 IL6R IL6ST ILDR2 IMMP2L IMP3 INCA1 ING5 INKA1
INKA2 INO80D INO80E INPP4A INPP5E INPP5F INSYN2B INTS1 INTS3 INTS4 INTS7 INTS8 IPO13 IPO7 IPO9 IQCB1 IQGAP2 IRAG1-AS1 IRAK1 IRAK2 IRAK4 IRF1 IRF5 IRF9 IRX5
ISM1 ITFG1 ITGA1 ITGA10 ITGA2 ITGA3 ITGA4 ITGA6 ITGA9 ITGAV ITGB1BP1 ITGB3 ITGB4 ITGB8 ITLN1 ITLN2 ITM2B ITM2C ITPK1 ITPKC ITPR2 ITPRID2 IVNS1ABP IWS1 IZUMO4
JADE1 JADE2 JAK2 JAKMIP2 JAM2 JMJD1C JMJD6 JRK JUN JUP KANK1 KAT2B KAT5 KCNC1 KCNC3 KCNF1 KCNH1 KCNH4 KCNIP2 KCNIP4 KCNJ11 KCNJ2-AS1 KCNJ6 KCNK5 KCNQ1
KCNT1 KCTD10 KCTD11 KCTD12 KCTD18 KCTD19 KCTD2 KCTD6 KCTD8 KDELR1 KDELR2 KDM1A KDM3B KHDC1 KHDC4 KHDRBS3 KHK KIAA0040 KIAA1191 KIAA1328 KIAA1549 KIF13A KIF18B KIF1B KIF21A
KIF22 KIF27 KIF2C KIF5A KIF9 KIF9-AS1 KIFAP3 KIFBP KIFC3 KISS1R KITLG KIZ KLF5 KLHDC2 KLHDC8B KLHDC9 KLHL12 KLHL18 KLHL22 KLHL27 KLHL3 KLHL35 KLHL8 KMT2E KPNA3
KPTN KRI1 KRR1 KRTCAP2 KY KYAT1 L2HGDH LAMA2 LAMA3 LAMB2 LAMC1 LAMC3 LAMP1 LAPTM4A LARP7 LASP1 LBH LCE3A LCN10 LCN8 LEKR1 LETM2 LETMD1 LGI4 LGR6
LHFPL5 LHFPL6 LHFPL7 LIG3 LIMA1 LIMK2 LIN54 LIN7B LIN9 LINC00240 LINC00254 LINC00466 LINC00475 LINC00482 LINC00518 LINC01816 LINC02389 LITAF LIX1 LLGL2 LMBR1 LMBR1L LMBRD1 LMCD1 LMNB1
LMO1 LMTK2 LOH12CR2 LONP1 LPAR1 LPCAT1 LPCAT3 LPCAT4 LPGAT1 LPIN1 LRATD1 LRFN2 LRIF1 LRIG2 LRP11 LRRC36 LRRC42 LRRC49 LRRC4C LRRC59 LRRC71 LRRC8A LRRC8C LRRC8C-DT LRRK1
LRRK2 LRRTM3 LRRTM4 LRWD1 LSM11 LSM4 LTBP2 LUC7L2 LUZP1 LYAR LYPD6 LYPD6B LYSMD3 LZIC LZTR1 M6PR MACF1 MACROD1 MACROH2A2 MAFB MAFG MAGEA8 MALAT1 MALL MAML2
MAN2A1 MAN2B2 MAN2C1 MAP2 MAP2K1 MAP2K7 MAP3K15 MAP3K20 MAP3K5 MAP3K6 MAP4K4 MAP4K5 MAP6D1 MAP7 MAPK1 MAPK14 MAPK1IP1L MAPK8IP1 MAPK8IP3 MAPKBP1 MAPT MARCHF2 MARCHF7 MARCHF8 MARS1
MARVELD1 MAST1 MASTL MAT1A MAT2A MAT2B MATK MATN2 MAU2 MB MBD2 MBD5 MBNL3 MBOAT1 MBTPS2 MCF2L MCF2L-AS1 MCFD2 MCIDAS MCM10 MCM3AP-AS1 MCM6 MDC1 MDM2 MDM4
MDP1 ME1 MEAF6 MECOM MED11 MED12L MED13 MED13L MED14 MED17 MED20 MED23 MED25 MED26 MED28 MED30 MED4 MEF2D MEGF10 MEGF8 MELTF MELTF-AS1 MESP1 MEST MESTIT1
MET METAP1 METTL17 METTL21A METTL23 METTL2A METTL2B METTL5 METTL9 MFAP3L MFGE8 MFHAS1 MGAT5B MGLL MGRN1 MICAL1 MICAL3 MICALL1 MICU2 MIDN MIEN1 MIF MIF4GD MILIP MIMS1
MINAR1 MINDY2 MINDY3 MIPEP MIR100HG MIR1245A MIR1245B MIR1247 MIR130A MIR1322 MIR138-1 MIR145 MIR148B MIR152 MIR1915 MIR197 MIR22 MIR2277 MIR2861 MIR3124 MIR3131 MIR3185 MIR3188 MIR3189 MIR3197
MIR3615 MIR3909 MIR3936HG MIR3939 MIR3960 MIR4289 MIR4323 MIR449C MIR4500HG MIR4505 MIR4515 MIR4647 MIR4664 MIR4686 MIR4787 MIR484 MIR564 MIR663A MIR718 MIR762 MIR9-1 MIS12 MIS18BP1 MIXL1 MKKS
MKNK2 MKS1 MLF2 MLLT1 MLLT10P1 MLLT11 MLNR MMAA MMP10 MMP14 MMP16 MMP17 MNAT1 MND1 MOB1B MOB2 MOB3A MOB3B MORF4L2 MORN2 MORN4 MOV10 MPPED2 MREG MRGPRF
MRPL1 MRPL11 MRPL12 MRPL17 MRPL19 MRPL21 MRPL23 MRPL3 MRPL34 MRPL35 MRPL38 MRPL39 MRPL40 MRPL41 MRPL42 MRPL44 MRPL48 MRPL53 MRPL55 MRPL58 MRPS12 MRPS16 MRPS17 MRPS2 MRPS30
MRPS33 MRPS34 MRPS6 MS4A15 MSL3 MT1DP MTCH2 MTDH MTERF1 MTF1 MTFR1 MTHFD1L MTHFD2 MTIF2 MTMR3 MTMR6 MTMR9 MTMR9LP MUCL1 MUS81 MVB12A MYBL1 MYC MYCBP2 MYCL
MYH10 MYH7B MYL12B MYL6 MYLIP MYO18A MYO1B MYO1D MYO5B MYOF MZT2A MZT2B N4BP1 N4BP2 N4BP2L2 NAA20 NAA50 NAAA NABP2 NADK2 NAE1 NAGPA NALF1 NAP1L1 NAP1L6P
NAPA NAPB NAPEPLD NBEA NBEAL2 NBN NBPF10 NCAPD3 NCBP2 NCEH1 NCKAP1 NCKIPSD NCOA3 NCOA4 NCOA5 NCOR1 NDC1 NDE1 NDST2 NDST3 NDUFA6 NDUFA7 NDUFAB1 NDUFAF4 NDUFB10
NDUFB11 NDUFB6 NDUFB7 NDUFS7 NDUFV1 NECAP2 NEDD4 NEFL NEFM NEK1 NEK4 NEK5 NEK7 NELFA NEMF NES NETO2 NEURL2 NEURL3 NFASC NFATC4 NFE2L2 NFKB2 NFKBIA NFKBIE
NFKBIL1 NFS1 NFU1 NGDN NGFR NHEJ1 NHERF1 NHLRC1 NHS NHSL3 NIP7 NIPAL1 NIPAL2 NIPAL3 NIPAL4 NIPBL NIPSNAP2 NIT2 NKAP NKD2 NKIRAS1 NLE1 NLRX1 NMB NME1
NME1-NME2 NME9 NMT2 NMU NMUR1 NOB1 NOC3L NOC4L NOCT NOL11 NOL7 NOL9 NOM1 NOMO1 NOMO3 NOP10 NOP53 NOTUM NOXA1 NPAT NPC1 NPDC1 NPHP4 NPL NPPC
NPR1 NPRL2 NPTX2 NPTXR NPY1R NPY2R NR2C1 NR2F1-AS1 NR4A3 NRARP NRF1 NRG1 NRG2 NRGN NRP1 NRTN NSG2 NSMCE1 NSMCE4A NSUN6 NT5C NT5DC3 NTHL1 NTRK2 NTS
NUAK2 NUB1 NUDT17 NUDT21 NUDT22 NUDT3 NUDT8 NUF2 NUMB NUP205 NUP43 NUS1 NUSAP1 NXN NXPH1 NXPH2 NXPH3 NYAP1 OAF OCA2 OCIAD2 OCRL ODAD1 ODAD3 ODAD4
OGFRL1 OIP5 OLFML2A OLFML2B OLFML3 OMA1 OPA3 OPTN OR2L13 OR4N2 ORC2 ORC6 OS9 OSBPL1A OSBPL3 OSBPL6 OSBPL7 OSBPL8 OSGEPL1 OSTF1 OTOP2 OTUD3 OTUD4 OVCA2 OXR1
OXTR P2RX4 P2RY2 P3H4 P4HA1 P4HA2 P4HTM PABIR1 PABPC4 PAFAH2 PAIP1 PAIP2 PAK1 PAK6 PALM2AKAP2 PALM3 PALS2 PAN2 PANK2 PARD6G PARK7 PARL PARM1 PARP1 PARP14
PARP3 PATZ1 PAXBP1 PBLD PCBD2 PCBP2 PCCB PCDH15 PCDHA1 PCDHA12 PCDHA4 PCDHA8 PCDHAC1 PCDHB10 PCDHB11 PCDHB12 PCDHB14 PCDHB18P PCDHB2 PCDHB3 PCDHB4 PCDHB6 PCDHB7 PCDHB8 PCDHB9
PCDHGA1 PCDHGA10 PCDHGA2 PCDHGA3 PCDHGA4 PCDHGA6 PCDHGA7 PCDHGA9 PCDHGB1 PCDHGB2 PCDHGB7 PCDHGC3 PCGEM1 PCGF1 PCGF5 PCGF6 PCNA PCNP PCNX1 PCP4 PCSK5 PCSK7 PDCD11 PDE12 PDE3B
PDE4A PDE5A PDGFD PDK2 PDRG1 PDS5A PDS5B PDSS2 PDXK PDZD9 PEG10 PEG3 PELI2 PELO PEMT PES1 PEX1 PEX11A PEX12 PEX3 PEX5 PEX7 PF4V1 PFDN4 PFDN5
PFKFB2 PGAM1 PGBD1 PGBD2 PGD PHAX PHB2 PHF14 PHF19 PHF24 PHKG1 PHLDA1 PHLDA3 PHLPP1 PHOSPHO2 PHTF2 PIERCE2 PIGC PIGF PIGH PIGO PIGU PIGY PIH1D2 PIK3IP1
PIK3R2 PIN1 PINK1 PINX1 PIP5K1C PIPOX PIR PISD PITPNC1 PITX3 PKD2L2 PKHD1 PKIG PKN3 PKNOX2 PLAGL2 PLCB2 PLCB3 PLCD3 PLCL1 PLCL2 PLCXD2 PLCXD3 PLD5 PLEKHA6
PLEKHA8 PLEKHA8P1 PLEKHD1 PLEKHG2 PLEKHJ1 PLK1 PLK2 PLK3 PLPP3 PLPP6 PLPPR1 PLPPR5 PLXNA4 PLXNB3 PML PMPCB PMS2P5 PNMT PNPLA7 PNRC1 PODNL1 POFUT1 POFUT3 POLA1 POLDIP2
POLDIP3 POLE2 POLE3 POLE4 POLM POLQ POLR1F POLR1H POLR2C POLR2D POLR2H POLR2J POLR2J3 POLR2J4 POLR3A POLR3B POLR3E POM121 POMT2 POP7 POU2F1 POU6F1 PPA2 PPARD PPARG
PPIB PPIF PPIH PPIL4 PPIL6 PPM1E PPM1F PPM1J PPM1K PPOX PPP1CA PPP1CB PPP1R14A PPP1R15A PPP1R37 PPP1R3C PPP1R3D PPP1R7 PPP1R9A PPP2CB PPP4R2 PPP5C PPP6C PRAF2 PRAME
PRCP PRDM1 PRDM4 PRDX3 PRDX5 PRELID1 PREP PRIMPOL PRKAA1 PRKAB1 PRKAB2 PRKAG1 PRKAR2B PRKCE PRKCG PRKCH PRKCQ PRKCSH PRKN PRKRA PRMT3 PRNT PRODH PRPF18 PRPF40B
PRPF6 PRR14 PRR16 PRRC2C PRSS12 PRSS30P PRSS35 PRSS38 PRSS48 PRSS50 PRTFDC1 PSD3 PSMB4 PSMB5 PSMB7 PSMC3IP PSMC4 PSMC5 PSMD1 PSMD11 PSMD3 PSMD5 PSMD6 PSMD8 PSMD9
PSTK PTBP3 PTGER1 PTGER3 PTGS2 PTK2 PTP4A2 PTPN11 PTPN13 PTPN18 PTPN9 PTPRD PTPRE PTPRK PTPRM PTPRU PURA PUS7L PXDC1 PXK PXMP2 PXN PXYLP1 PYGB PYGO2
PYROXD1 QDPR QPCTL QRICH1 QSER1 R3HCC1 RAB11A RAB11FIP2 RAB12 RAB13 RAB14 RAB15 RAB18 RAB1A RAB21 RAB24 RAB27A RAB2B RAB30 RAB32 RAB3IP RAB6A RAB8A RAB9A RABGGTA
RABL2A RAD1 RAD21-AS1 RAD51D RAD52 RADIL RAF1 RAI1 RALGAPA1 RALGAPB RAMP2 RANBP9 RAPGEF3 RARS1 RASA1 RASAL1 RASD1 RASGEF1C RASGRF2 RASGRP1 RAVER2 RAX RBAK RBBP5 RBBP6
RBM10 RBM15B RBM17 RBM19 RBM24 RBM28 RBM34 RBM45 RBM47 RBM48 RBM4B RBM8A RBPJ RBPJL RBSN RCAN2 RCC2 RCOR2 RCOR3 RDH13 REEP4 REEP5 REL RELT REPS1
REPS2 RERE RERG RET RETREG2 REV1 REXO1 REXO2 REXO4 RFFL RFK RFT1 RFXAP RGL2 RGMB RGPD5 RGPD8 RGS2 RGS20 RGS9 RHBDD2 RHBDD3 RHOB RHOC RHOT1
RHOT2 RIDA RIF1 RIGI RIIAD1 RILPL1 RIMS1 RIMS3 RIN1 RINT1 RMDN1 RMRP RNASEH1 RNASEH1-DT RNASEH2B RND3 RNF112 RNF123 RNF141 RNF144A RNF146 RNF150 RNF152 RNF2 RNF214
RNF215 RNF216 RNF216P1 RNF224 RNF39 RNF43 RNF6 RNF7 RNU11 RNU4ATAC ROBO3 ROM1 ROMO1 ROR1 ROR2 RORA RP1L1 RP9 RP9P RPAP3 RPF2 RPGR RPIA RPL10A RPL10L
RPL11 RPL18A RPL22L1 RPL23AP7 RPL23AP82 RPL26 RPL26L1 RPL27 RPL32 RPL32P3 RPL36 RPL36A RPL36A-HNRNPH2 RPL37 RPL38 RPL39L RPL5 RPLP0 RPP14 RPP30 RPP40 RPRD1A RPRM RPS10 RPS10-NUDT3
RPS14 RPS15 RPS16 RPS17 RPS19 RPS20 RPS25 RPS26 RPS3A RPS4X RPS6KA2 RPS6KA5 RRAGA RRBP1 RRP1 RRP8 RRP9 RRS1 RSAD1 RSBN1L RSF1 RSL24D1 RSPH14 RSPH3 RSPH4A
RTN3 RTN4R RUBCN RUFY2 RUFY4 RUNX1T1 RUSC1-AS1 RUSC2 RWDD3 RWDD4 RYR2 SAAL1 SACK1D SACK1H SAE1 SAMD11 SARS2 SAT1 SATB2 SBDS SBDSP1 SBK2 SCAF11 SCAF8 SCAI
SCAMP1 SCAP SCARA5 SCARNA2 SCARNA20 SCCPDH SCG2 SCN2A SCN3A SCN4B SCN8A SCNN1G SCO1 SCO2 SCRN2 SCRN3 SDC1 SDC2 SDF2L1 SDHA SDHAP3 SEC13 SEC14L1 SEC24B SEC61A2
SEC62 SECISBP2 SECISBP2L SELENOM SELENOV SELL SEMA3C SEMA3F SEMA3G SEMA4C SEMA5B SEPTIN11 SEPTIN2 SEPTIN9 SERF2 SERPINE2 SERPINI1 SERTAD1 SERTAD2 SERTAD4 SETD1A SETD7 SETDB1 SEZ6 SF3A3
SF3B2 SFI1 SFMBT1 SFR1 SFRP4 SGCE SGCZ SGF29 SGK1 SGPL1 SGPP1 SGSH SH2B1 SH2B3 SH3BGRL3 SH3BP5L SH3GL1 SH3GLB1 SH3GLB2 SH3KBP1 SH3RF1 SHB SHBG SHC4 SHTN1
SIAH2 SIK1 SIK2 SIK3 SILC1 SIPA1 SIRT1 SIRT4 SIRT5 SIX5 SKIL SLAIN2 SLC12A2 SLC12A9 SLC14A2 SLC16A1 SLC16A14 SLC16A9 SLC19A1 SLC19A2 SLC20A1 SLC22A17 SLC25A1 SLC25A10 SLC25A15
SLC25A16 SLC25A22 SLC25A24 SLC25A36 SLC25A37 SLC25A38 SLC25A4 SLC25A40 SLC25A44 SLC25A45 SLC25A48 SLC25A5-AS1 SLC25A51 SLC26A11 SLC26A6 SLC27A2 SLC27A4 SLC29A3 SLC2A11 SLC30A1 SLC30A4 SLC30A5 SLC31A2 SLC33A1 SLC33A2
SLC35A1 SLC35A3 SLC35B1 SLC35B2 SLC35B4 SLC35E4 SLC35F3 SLC35G2 SLC36A1 SLC37A2 SLC37A3 SLC37A4 SLC38A4 SLC39A1 SLC39A13 SLC39A14 SLC39A8 SLC43A2 SLC44A3 SLC48A1 SLC4A2 SLC4A8 SLC50A1 SLC5A10 SLC5A3
SLC60A2 SLC61A1 SLC6A15 SLC6A17 SLC6A6 SLC75A1 SLC7A14 SLC7A6 SLC8A2 SLC8A3 SLC9A1 SLC9A4 SLC9A5 SLC9A7 SLCO3A1 SLCO4C1 SLIT3 SLITRK6 SLTM SMAD3 SMAGP SMARCC2 SMARCD1 SMCP SMG8
SMPD2 SMPDL3B SMTNL2 SNAI1 SNAPC5 SNAPIN SNAR-G1 SNAR-G2 SNAR-I SNCB SND1 SNHG11 SNHG12 SNHG20 SNHG7 SNORA17A SNORA17B SNORD111B SNORD124 SNORD1C SNORD32A SNPH SNRNP40 SNRPD1 SNRPD2
SNRPE SNX10 SNX13 SNX15 SNX17 SNX18 SNX19 SNX25 SNX9 SOAT1 SOCS1 SOCS2 SOCS4 SOCS5 SORCS1 SORCS2 SORD SORL1 SOS1 SOX13 SP3 SP4 SPAG1 SPAG5 SPAG6
SPART-AS1 SPAST SPATA20 SPECC1 SPECC1L SPEF1 SPEF2 SPG11 SPG7 SPIN1 SPINK2 SPNS1 SPOCD1 SPOCK1 SPR SPRED2 SPRYD4 SPRYD7 SPSB4 SPTB SPTBN1 SPTSSB SRBD1 SRD5A3 SREK1IP1
SRF SRGAP1 SRGAP3 SRP9 SRRM3 SRRT SRSF3 SRSF4 SRSF8 SRSF9 SRXN1 SSBP1 SSBP4 SSNA1 SSRP1 SSX2IP ST3GAL5 ST6GAL1 ST6GALNAC2 ST6GALNAC5 STAC2 STAG1 STAG2 STAM2 STARD10
STARD3 STAU2 STBD1 STEAP1 STEAP1B STEAP2 STIM1 STIM2 STIP1 STK10 STK17A STK32A STK38L STK39 STK4 STOML1 STOML2 STOX2 STRBP STX10 STX16 STX16-NPEPL1 STX18 STX18-AS1 STX2
STX3 STX8 STXBP3 STYK1 SUDS3 SUFU SUGT1 SUGT1P3 SULF2 SUMF2 SURF4 SV2B SVIL SVIP SYBU SYCE3 SYCP2L SYN1 SYN3 SYNJ2 SYNM SYNRG SYPL1 SYS1 SYS1-DBNDD2
SYT1 SYT14 SYT17 SYT7 SYTL2 TAB1 TACO1 TACR1 TADA1 TADA2B TADA3 TAF12 TAF15 TAF1C TAF1D TAF7 TAFA2 TAFA4 TAMM41 TANGO6 TATDN2 TBC1D10B TBC1D12 TBC1D14 TBC1D19
TBC1D21 TBC1D2B TBC1D4 TBC1D9B TBPL2 TBX1 TBX21 TBX3 TBX6 TCAM1P TCEA1 TCERG1 TCHP TCP11L1 TCTN1 TCTN3 TDP2 TDRD3 TDRD7 TEF TEKT4P2 TEN1 TEN1-CDK3 TENM4 TENT5A
TESK2 TEX11 TEX22 TEX261 TFAM TFAP4 TFE3 TFIP11 TFPI2 TFRC TGDS TGFA TGFB1 TGFB1I1 TGM2 TGOLN2 TGS1 THAP10 THAP11 THAP12 THAP2 THBS1 THOC2 THOC5 THYN1
TIAM1 TIGD4 TIGD6 TIMCC TIMM44 TIMP2 TINF2 TIPARP TIPARP-AS1 TIPE2 TIPRL TJP2 TK1 TLCD1 TLCD5 TLE3 TLL2 TLN1 TLR1 TLR10 TLR5 TLR6 TM2D3 TM6SF2 TM7SF3
TMBIM4 TMBIM6 TMC5 TMC7 TMCO6 TMED1 TMED3 TMED4 TMED8 TMEFF1 TMEFF2 TMEM106C TMEM107 TMEM11 TMEM128 TMEM132E TMEM134 TMEM145 TMEM150A TMEM150C TMEM164 TMEM170A TMEM179B TMEM18 TMEM184A
TMEM185B TMEM192 TMEM201 TMEM205 TMEM215 TMEM221 TMEM222 TMEM223 TMEM238 TMEM242 TMEM255B TMEM272 TMEM35B TMEM41A TMEM42 TMEM44 TMEM50B TMEM51 TMEM60 TMEM64 TMEM65 TMEM68 TMOD1 TMOD3 TMOD4
TMPO TMSB4X TMT1B TMTC2 TMTC4 TMX4 TNFAIP3 TNFRSF11A TNFRSF21 TNFSF12 TNFSF12-TNFSF13 TNR TNS1 TNS2 TOM1 TOM1L1 TOM1L2 TOMM20L TOMM22 TOMM40L TOMM6 TOMM7 TONSL TOPORS TOR1AIP1
TOR1AIP2 TOR2A TOX4 TP53 TP53BP1 TP53BP2 TP53I11 TP53I13 TPCN1 TPD52L1 TPGS1 TPGS2 TPH2 TPM1 TPPP3 TPR TPRA1 TPST1 TPTE2P6 TRA2B TRADD TRAF4 TRAF6 TRAM1 TRAM1L1
TRAM2 TRAPPC11 TRAPPC12 TRAPPC3 TRAPPC5 TREX1 TRHDE TRIB1 TRIB2 TRIM14 TRIM45 TRIM5 TRIM65 TRIOBP TRMT112 TRMT2A TRMT44 TRMT61B TRO TRPC4AP TRPT1 TRRAP TSC22D3 TSEN2 TSEN54
TSFM TSLIG3C TSPAN12 TSPAN17 TSPAN33 TSPAN6 TSR2 TSSK3 TSSK6 TSTD2 TTC13 TTC21B TTC31 TTC33 TTC4 TTC5 TTC7B TTC9B TTLL4 TTLL9 TTPAL TTYH1 TTYH2 TUBB2A TUBB6
TUBBP5 TUBE1 TUBGCP3 TUBGCP5 TUFM TUFT1 TVP23B TWSG1 TYSND1 TYW2 U2AF1 U2AF2 UACA UBA6 UBA6-DT UBAC1 UBAC2 UBAC2-AS1 UBASH3B UBE2E3 UBE2G1 UBE2L6 UBE2O UBE2Q2P1 UBE2Z
UBE3A UBE3C UBE3D UBE4B UBFD1 UBIAD1 UBOX5 UBQLN4 UBR3 UBR7 UBTD2 UBXN4 UCHL3 UCHL5 UFL1 ULBP1 ULBP3 ULK2 ULK3 UNC13B UNC45A UNC5C UNC5CL UNC79 UQCRC1
UQCRH UQCRQ USO1 USP12 USP15 USP2 USP20 USP25 USP38 USP4 USP42 USP51 USPL1 UTP23 UTP25 UTP3 UTP6 UTS2R VAPB VASP VCF1 VCF2 VDAC2 VDR VEGFA
VESTAR VEZT VIRMA VPS13A VPS13C VPS13D VPS18 VPS25 VPS35 VPS36 VPS37A VPS37C VPS37D VPS45 VPS4A VPS8 VTA1 VTI1A VTN VWA1 WARS2 WDFY1 WDFY2 WDFY3-AS2 WDHD1
WDR18 WDR19 WDR27 WDR38 WDR41 WDR5B WDR6 WDR70 WDR73 WDR82 WDR86 WDR89 WDR90 WFDC10A WFDC3 WIF1 WIPF2 WIPF3 WLS WNK1 WNT1 WNT4 WNT9B WRAP73 WRNIP1
WSCD2 WWOX WWP1 XKR5 XRCC2 XRN2 XTBD1 XXYLT1 XYLB YARS2 YDJC YJU2 YKT6 YLPM1 YME1L1 YOD1 YPEL5 YTHDC2 YTHDF1 YTHDF2 YWHAG ZBBX ZBTB1 ZBTB11 ZBTB33
ZBTB34 ZBTB39 ZBTB42 ZBTB45 ZBTB49 ZBTB8A ZBTB8B ZC3H10 ZC3H12C ZC3H13 ZC3H14 ZC3H7A ZC3H7B ZC4H2 ZCCHC14 ZCCHC4 ZCCHC9 ZDHHC1 ZDHHC13 ZDHHC18 ZDHHC22 ZDHHC5 ZDHHC6 ZDHHC8BP ZDHHC9
ZEB1 ZEB2 ZEB2-AS1 ZFAND4 ZFC3H1 ZFP14 ZFP36L1 ZFP64 ZFX ZFYVE28 ZFYVE9 ZIK1 ZIM2 ZKSCAN8 ZMAT3 ZMYM2 ZMYM6 ZNF114 ZNF140 ZNF18 ZNF180 ZNF197 ZNF20 ZNF212 ZNF219
ZNF22 ZNF221 ZNF25 ZNF250 ZNF256 ZNF266 ZNF268 ZNF280B ZNF280C ZNF282 ZNF3 ZNF30 ZNF319 ZNF326 ZNF34 ZNF341 ZNF354A ZNF354B ZNF362 ZNF385A ZNF398 ZNF416 ZNF417 ZNF419 ZNF425
ZNF433 ZNF438 ZNF442 ZNF454 ZNF462 ZNF488 ZNF491 ZNF502 ZNF503 ZNF521 ZNF525 ZNF526 ZNF530 ZNF540 ZNF554 ZNF555 ZNF556 ZNF559 ZNF559-ZNF177 ZNF568 ZNF582 ZNF589 ZNF593 ZNF594 ZNF607
ZNF611 ZNF616 ZNF619 ZNF620 ZNF627 ZNF638 ZNF648 ZNF664 ZNF674 ZNF691 ZNF692 ZNF696 ZNF697 ZNF702P ZNF706 ZNF707 ZNF746 ZNF763 ZNF765 ZNF767P ZNF772 ZNF775 ZNF777 ZNF781 ZNF783
ZNF785 ZNF786 ZNF789 ZNF79 ZNF800 ZNF804B ZNF805 ZNF808 ZNF815P ZNF829 ZNF83 ZNF835 ZNF841 ZNF843 ZNF862 ZNF883 ZNFX1 ZNHIT1 ZNHIT2 ZNRD2 ZNRF2 ZRANB2 ZSCAN12 ZSCAN21 ZSCAN23
ZSCAN25 ZSWIM8 ZW10 ZXDC

Experiment (factor, cell type, genome): CTCF SKNSH HG19
